# GO0046697 decidualization

Organism: Rattus norvegicus
Source: miEAA, miRWalk GO mature

microRNAs (16):
rno-let-7a-5p, rno-let-7d-3p, rno-let-7c-5p, rno-miR-223-3p, rno-miR-382-5p, rno-miR-338-3p, rno-let-7b-5p, rno-let-7b, rno-miR-92a-3p, rno-miR-494-3p, rno-miR-185-5p, rno-miR-129-5p, rno-miR-138-5p, rno-miR-320-3p, rno-let-7i-5p, rno-let-7i
